Organism: Homo sapiens
Source: DGIdb

Targets (36):
- ADAMTSL4-AS1 (ADAMTSL4 antisense RNA 1): DTC
- ALDH1A1 (aldehyde dehydrogenase 1 family member A1): DTC
- ALOX15 (arachidonate 15-lipoxygenase): DTC
- APEX1 (apurinic/apyrimidinic endodeoxyribonuclease 1): DTC
- BAZ2B (bromodomain adjacent to zinc finger domain 2B): DTC
- BLM (BLM RecQ like helicase): DTC
- CASP6 (caspase 6): DTC
- CASP7 (caspase 7): DTC
- CBFB (core-binding factor subunit beta): DTC
- CDK5 (cyclin dependent kinase 5): DTC
- CDK5R1 (cyclin dependent kinase 5 regulatory subunit 1): DTC
- EHMT2 (euchromatic histone lysine methyltransferase 2): DTC
- EYA2 (EYA transcriptional coactivator and phosphatase 2): DTC
- FEN1 (flap structure-specific endonuclease 1): DTC
- GAA (alpha glucosidase): DTC
- GAPDH (glyceraldehyde-3-phosphate dehydrogenase): DTC
- GLS (glutaminase): DTC
- HPGD (15-hydroxyprostaglandin dehydrogenase): DTC
- KDM4A (lysine demethylase 4A): DTC
- KDM4E (lysine demethylase 4E): DTC
- L3MBTL1 (L3MBTL histone methyl-lysine binding protein 1): DTC
- MAPT (microtubule associated protein tau): DTC
- NSD2 (nuclear receptor binding SET domain protein 2): DTC
- PLK1 (polo like kinase 1): DTC
- POLB (DNA polymerase beta): DTC
- POLH (DNA polymerase eta): DTC
- POLI (DNA polymerase iota): DTC
- POLK (DNA polymerase kappa): DTC
- RAPGEF3 (Rap guanine nucleotide exchange factor 3): DTC
- RECQL (RecQ like helicase): DTC
- RUNX1 (RUNX family transcription factor 1): DTC
- TNNC1 (troponin C1, slow skeletal and cardiac type): DTC
- TNNI3 (troponin I3, cardiac type): DTC
- TNNT2 (troponin T2, cardiac type): DTC
- VDR (vitamin D receptor): DTC
- WRN (WRN RecQ like helicase): DTC

Compound: PURPUROGALLIN
